Relations of Homo sapiens C3orf38 in MSigDB transcription factor motif sets, through Pathway Commons

C3orf38 has its expression controlled by ELK1; GABPA; GABPB2.